GO term: lipase activator activity
Species: Bos taurus
Database: Gene Ontology annotations
Description: Binds to and increases the activity of a lipase, an enzyme that catalyzes of the hydrolysis of a lipid.
Identifier: GO:0060229
Parent terms: is a enzyme activator activity
Child terms with annotated genes: phospholipase activator activity (12); lipoprotein lipase activator activity (3)
Aspect: molecular function
Evidence codes: IEA electronic annotation

Genes annotated directly (3):
- ABHD5 (abhydrolase domain containing 5, lysophosphatidic acid acyltransferase): enables, IEA
- APOA5 (apolipoprotein A5): enables, IEA
- FABP4 (fatty acid binding protein 4, adipocyte): enables, IEA

Further genes annotated to more specific terms (13):
- LCK (LCK proto-oncogene, Src family tyrosine kinase)
- APOC2 (apolipoprotein C2)
- PDPK1 (3-phosphoinositide dependent protein kinase 1)
- SRC (SRC proto-oncogene, non-receptor tyrosine kinase)
- CCL8 (chemokine (C-C motif) ligand 8)
- APOH (apolipoprotein H)
- PDGFRB (platelet derived growth factor receptor beta)
- HRAS (HRas proto-oncogene, GTPase)
- ARL1 (ADP ribosylation factor like GTPase 1)
- CCL3 (chemokine (C-C motif) ligand 3)
- CCL5 (C-C motif chemokine ligand 5)
- FYN (FYN proto-oncogene, Src family tyrosine kinase)
- PLAA (phospholipase A2 activating protein)
